Organism: Homo sapiens
Source: Harmonizome dataset HMDB Metabolites of Enzymes
Set type: metabolite
Association: protein-metabolite associations by manual literature curation
Measurement: association by literature curation

Genes (62):
- PIGP (phosphatidylinositol glycan anchor biosynthesis class P)
- PIGS (phosphatidylinositol glycan anchor biosynthesis class S)
- ENPP7 (ectonucleotide pyrophosphatase/phosphodiesterase 7)
- PIGC (phosphatidylinositol glycan anchor biosynthesis class C)
- PIGA (phosphatidylinositol glycan anchor biosynthesis class A)
- KLRB1 (killer cell lectin like receptor B1)
- CD1B (CD1b molecule)
- UGCG (UDP-glucose ceramide glucosyltransferase)
- HEXB (hexosaminidase subunit beta)
- HEXA (hexosaminidase subunit alpha)
- ASAH1 (N-acylsphingosine amidohydrolase 1)
- PIGF (phosphatidylinositol glycan anchor biosynthesis class F)
- LBP (lipopolysaccharide binding protein)
- GBGT1 (globoside alpha-1,3-N-acetylgalactosaminyltransferase 1 (FORS blood group))
- GLTPD2 (glycolipid transfer protein domain containing 2)
- PIGO (phosphatidylinositol glycan anchor biosynthesis class O)
- GPAA1 (glycosylphosphatidylinositol anchor attachment 1)
- PIGX (phosphatidylinositol glycan anchor biosynthesis class X)
- CD1C (CD1c molecule)
- GALC (galactosylceramidase)
- ACER1 (alkaline ceramidase 1)
- B3GALT5 (beta-1,3-galactosyltransferase 5)
- GLTP (glycolipid transfer protein)
- PIGQ (phosphatidylinositol glycan anchor biosynthesis class Q)
- GBA2 (glucosylceramidase beta 2)
- GBA1 (glucosylceramidase beta 1)
- PLEKHA8 (pleckstrin homology domain containing A8)
- CD1A (CD1a molecule)
- CPTP (ceramide-1-phosphate transfer protein)
- GLA (galactosidase alpha)
- PIGL (phosphatidylinositol glycan anchor biosynthesis class L)
- A4GALT (alpha 1,4-galactosyltransferase (P1PK blood group))
- SMPD1 (sphingomyelin phosphodiesterase 1)
- PIGB (phosphatidylinositol glycan anchor biosynthesis class B)
- PIGZ (phosphatidylinositol glycan anchor biosynthesis class Z (Gwada blood group))
- GM2A (ganglioside GM2 activator)
- PIGT (phosphatidylinositol glycan anchor biosynthesis class T)
- PIGU (phosphatidylinositol glycan anchor biosynthesis class U)
- CD1E (CD1e molecule)
- PIGG (phosphatidylinositol glycan anchor biosynthesis class G (EMM blood group))
- PIGV (phosphatidylinositol glycan anchor biosynthesis class V)
- PIGK (phosphatidylinositol glycan anchor biosynthesis class K)
- CERT1 (ceramide transporter 1)
- PLEKHA8P1 (pleckstrin homology domain containing A8 pseudogene 1)
- PIGY (phosphatidylinositol glycan anchor biosynthesis class Y)
- B3GNT5 (UDP-GlcNAc:betaGal beta-1,3-N-acetylglucosaminyltransferase 5)
- SMPD2 (sphingomyelin phosphodiesterase 2)
- CERS5 (ceramide synthase 5)
- SMPD4 (sphingomyelin phosphodiesterase 4)
- ASAH2B (N-acylsphingosine amidohydrolase 2B)
- PIGN (phosphatidylinositol glycan anchor biosynthesis class N)
- ASAH2 (N-acylsphingosine amidohydrolase 2)
- ACER2 (alkaline ceramidase 2)
- NPC2 (NPC intracellular cholesterol transporter 2)
- ABCA7 (ATP binding cassette subfamily A member 7)
- PIGM (phosphatidylinositol glycan anchor biosynthesis class M)
- CERS1 (ceramide synthase 1)
- CD1D (CD1d molecule)
- SMPD3 (sphingomyelin phosphodiesterase 3)
- B3GALNT1 (beta-1,3-N-acetylgalactosaminyltransferase 1 (Globoside blood group))
- PIGH (phosphatidylinositol glycan anchor biosynthesis class H)
- PIGW (phosphatidylinositol glycan anchor biosynthesis class W)

Gene set: Trihexosylceramide (d18:1/16:0)
Link: http://www.hmdb.ca/metabolites/HMDB04879
